microRNA set: NUDC
Species: Homo sapiens
Database: miEAA, NPInter mature

microRNAs (12):
hsa-miR-378i hsa-miR-422a hsa-miR-378h hsa-miR-378c hsa-miR-378d hsa-miR-378b hsa-miR-378a-5p hsa-miR-378f hsa-miR-378e hsa-miR-668-3p hsa-miR-483-3p hsa-miR-376c-3p
